# Scapulohumeroperoneal Myopathy

Organism: Homo sapiens
Source: Rat Genome Database disease ontology annotations
Evidence codes: IAGP association of genotype and phenotype

An autosomal dominant muscle disorder characterized by slowly progressive muscle weakness and atrophy affecting both proximal and distal muscles of the upper and lower limbs. (OMIM)

Genes annotated directly (1):
- ACTA1 (actin alpha 1, skeletal muscle): IAGP from OMIM; IAGP from ClinVar PMID:10508519; IAGP from ClinVar PMID:10528865; 4 more

Identifier: DOID:9002252
Synonyms: PROGRESSIVE SCAPULOHUMEROPERONEAL DISTAL MYOPATHY; SHPM
Parent terms: is a muscular dystrophy
